# nucleic acid binding

Organism: Candida parapsilosis CDC317
Source: Gene Ontology annotations
Aspect: molecular function
Further genes annotated only to more specific terms: 422
Evidence codes: IEA electronic annotation

Binding to a nucleic acid.

Genes annotated directly: enables, IEA (176):
AGO1, ALA1, CapafMp06.1, CapafMp06.2, CCE1, CHR1, CPAR2_100830, CPAR2_100840, CPAR2_100850, CPAR2_100930, CPAR2_100940, CPAR2_101440, CPAR2_101660, CPAR2_102380, CPAR2_102670, CPAR2_102680, CPAR2_104090, CPAR2_104140, CPAR2_104680, CPAR2_105570, CPAR2_105750, CPAR2_106060, CPAR2_106430, CPAR2_106770, CPAR2_106780,
CPAR2_107120, CPAR2_107880, CPAR2_108080, CPAR2_108740, CPAR2_109610, CPAR2_200430, CPAR2_201220, CPAR2_202070, CPAR2_203570, CPAR2_203960, CPAR2_205680, CPAR2_206380, CPAR2_207820, CPAR2_207840, CPAR2_208210, CPAR2_209370, CPAR2_210970, CPAR2_212240, CPAR2_213320, CPAR2_213440, CPAR2_213880, CPAR2_300650, CPAR2_300700, CPAR2_301010, CPAR2_302150,
CPAR2_303370, CPAR2_303430, CPAR2_401770, CPAR2_402600, CPAR2_402670, CPAR2_403250, CPAR2_403500, CPAR2_403790, CPAR2_404140, CPAR2_404400, CPAR2_405090, CPAR2_405250, CPAR2_405370, CPAR2_405380, CPAR2_405390, CPAR2_405740, CPAR2_406030, CPAR2_406300, CPAR2_406490, CPAR2_406620, CPAR2_407860, CPAR2_500050, CPAR2_502270, CPAR2_502910, CPAR2_503495,
CPAR2_503680, CPAR2_503890, CPAR2_600280, CPAR2_600380, CPAR2_600900, CPAR2_601470, CPAR2_601900, CPAR2_602350, CPAR2_603170, CPAR2_700330, CPAR2_700690, CPAR2_700860, CPAR2_701180, CPAR2_701970, CPAR2_702020, CPAR2_702190, CPAR2_702200, CPAR2_703690, CPAR2_703840, CPAR2_801020, CPAR2_801370, CPAR2_802280, CPAR2_802290, CPAR2_802750, CPAR2_803940,
CPAR2_804620, CPAR2_804830, CPAR2_806840, CPAR2_807140, CPAR2_807320, CPAR2_807650, CPAR2_808610, CPAR2_808880, DBF4, DBP2, DBP3, DBP5, DBP7, DBP8, DED1, DED81, DHH1, DPS1-1, DRS1, FAL1, FGR44, FPG1, GBP2, GIS2, HAS1,
HCA4, KEM1, KRR1, KRS1, LHP1, MAK5, MSS116, NAB3, NOP13, NOP15, NOP4, NOP6, NOT4, NPL3, NRP1, NUC1, PBP2, PDC2, PIN4, POL1, POL2, POL3, POP2, PRP22, PRP5,
PRT1, RAD3, RAT1, REV3, REX2, REX3, RFA1, RNH35, RPA12, RPB7, RPC11, RPS18, RRP6, SBP1, SEN15, SEN2, SGS1, SKI2, SLR1, SPB4, SUB2, SUI2, TIF, TIF3, TIF35,
WHI3

Identifier: GO:0003676
Parent terms: is a binding
Child terms with annotated genes: transcription regulatory region nucleic acid binding (11); DNA binding (209); RNA binding (287); annealing activity (5)
